Organism: Homo sapiens
Source: MSigDB 2026.2.Hs, GO biological process

Members (24):
- ABL1 (ABL proto-oncogene 1, non-receptor tyrosine kinase)
- ATF2 (activating transcription factor 2)
- ATOH8 (atonal bHLH transcription factor 8)
- FES (FES proto-oncogene, tyrosine kinase)
- FOS (Fos proto-oncogene, AP-1 transcription factor subunit)
- GATA6 (GATA binding protein 6)
- IGF1 (insulin like growth factor 1)
- KCNA5 (potassium voltage-gated channel subfamily A member 5)
- KLHL41 (kelch like family member 41)
- KRAS (KRas proto-oncogene, GTPase)
- MEGF10 (multiple EGF like domains 10)
- MEIS2 (Meis homeobox 2)
- MIR1-1 (microRNA 1-1)
- MIR10A (microRNA 10a)
- MIR133A1 (microRNA 133a-1)
- MIR133B (microRNA 133b)
- MIR134 (microRNA 134)
- MIR199A1 (microRNA 199a-1)
- MIR204 (microRNA 204)
- MIR499A (microRNA 499a)
- MSTN (myostatin)
- PPARD (peroxisome proliferator activated receptor delta)
- SOX15 (SRY-box transcription factor 15)
- ZNF609 (zinc finger protein 609)

Gene list: GOBP_MYOBLAST_PROLIFERATION
myoblast proliferation
Exact source: GO:0051450
